Organism: Caenorhabditis elegans
Source: WormEnrichr library Coexpression Predicted GO Cellular Component 2018
Set type: genes predicted for the term from their co-expression with genes already linked to it

Genes (200):
aars-2, abcf-3, acly-2, aco-2, acs-4, agef-1, alkb-8, apc-1, apc-17, aspm-1, atl-1, cand-1, catp-6, cct-3, cct-4, cct-6, cct-7, cct-8, cdc-48.1, cdc-48.2, cdk-2, ced-3, cgh-1, chc-1, cin-4,
clh-5, clk-2, cmtr-1, copa-1, copb-2, cpb-1, cpb-3, cra-1, csr-1, cua-1, cul-3, cye-1, cyld-1, dcaf-1, ddx-19, dgtr-1, dhc-1, dna-2, dog-1, dro-1, drp-1, dyci-1, eel-1, efa-6, egg-4,
ego-1, emb-4, erfa-1, exos-4.2, F22G12.4, F25G6.9, F26F2.7, F44E7.4, F54B3.1, fln-1, gcn-1, gla-3, gld-1, gld-4, glh-2, glp-1, gmps-1, gtbp-1, hcp-1, hcp-4, him-1, him-6, hira-1, hpo-11, hrde-1,
hsp-1, hsp-110, hsp-6, hsp-90, htp-3, iars-2, ima-2, imb-3, inpp-5K, K02F3.12, K04C2.2, kca-1, klp-18, klp-19, larp-1, let-711, let-716, let-765, letm-1, lex-1, lin-13, lin-41, luc-7L3, M116.5, marc-6,
mars-1, mcm-2, mdt-17, mel-28, met-2, morc-1, mre-11, mrp-4, msh-2, mut-14, mut-7, nhl-2, nmy-2, npp-10, npp-15, npp-9, nprt-1, nsun-2, ntl-2.2, ntl-3, obr-4, ocrl-1, pad-1, par-4, parg-1,
parp-1, pgl-2, phka-1, pitr-1, plk-2, pold-1, pole-1, ppfr-4, pph-5, ppw-1, prde-1, prg-1, psme-4, ptc-1, puf-8, R05D3.12, R06F6.8, rabx-5, rad-54.L, rde-1, rde-12, rga-3, rme-2, rme-8, rnp-8,
rpl-11.1, rpn-1, rpn-2, rrf-3, rtel-1, sart-3, scc-2, scc-3, sdha-2, sec-16A.1, sec-31, sel-5, sep-1, sin-3, smc-4, smc-6, spd-1, spd-5, sqv-4, sumv-1, T05H10.1, taf-6.2, tat-5, tcer-1, tim-1,
top-3B, tsn-1, uba-1, ubxn-3, ufd-3, vars-1, vbh-1, vha-7, vps-15, vps-35, W06E11.1, wago-1, wdr-5.3, wee-1.3, wrn-1, xpd-1, xpo-3, Y54E10A.11, Y54E2A.4, ythc-2, zfr-1, zim-3, znfx-1, zyg-8, zyg-9

Gene list: RNAi effector complex (GO:0031332)
